Organism: Homo sapiens
Source: ChIP-Atlas target genes
Method: ChIP-seq peaks within 1 kb of the transcription start site, averaged over public experiments; at most 1,000 genes are listed

Genes ranked by mean peak score (109):
VWA7 HSPB1 FANCL H2BC11 H2AC11 APP SOAT1 ICAM1 ATP2B4 EEIG1 PNKD IFI44L SLC7A2 RABGAP1L PRPSAP2 GCHFR SLC23A1 BAZ2A ZP3 NFIL3 STRN3 AP4S1 SURF4 PIPOX ZNF530
MBLAC1 NFIA FCER2 MYLK4 DCHS2 OPLAH CRISPLD2 OR2A12 SMIM10 CDON SLC5A5 MAPKAPK3 CISH PROZ PKN2 GPR35 EEF1AKMT2 SYT7 FGF1 SLC22A4 HPDL ZNF320 URB1 PJVK TEF
NDUFAB1 UBE2L3 POP7 TMEM18 HBP1 SLC26A11 SGSH B3GNT3 TIGD5 EEF1D FANCE MTRNR2L2 CS PTDSS2 PYROXD2 RTL10 GNB1L ALDOC TSPAN3 RAB40C MTF2 YBX3 ISOC2 RIPOR3 FNTA
ACSF2 PIK3R3 AHNAK LONRF3 CALML6 WBP4 ELF1 GINM1 CA1 BAHCC1 LGALS14 RELA TSC22D4 NR2C2 CLPX MDM2 ZNF180 NT5DC3 IDH3A ATP8B3 STING1 NUP153 PPIL1 SLAMF6 HEMK1
STARD9 FOXH1 SNRNP70 STT3A TM4SF19 SULT2B1 FUCA2 KLF4 MSTN

Factor: NFIX (nuclear factor I X)
